negative regulation of ribosome biogenesis
Escherichia coli K-12, Gene Ontology annotations

Any process that decreases the rate, frequency or extent of ribosome biogenesis. Ribosome biogenesis is the cellular process that results in the biosynthesis of constituent macromolecules, assembly, and arrangement of constituent parts of ribosome subunits.

Identifier: GO:0090071
Parent terms: is a negative regulation of cellular process; is a regulation of ribosome biogenesis
Regulates: negatively regulates ribosome biogenesis
Aspect: biological process
Evidence codes: IDA direct assay; IEA electronic annotation; IMP mutant phenotype

Genes annotated directly (3):
- obgE (GTPase ObgE): involved in, IDA PMID:24844575
- rsfS (ribosomal silencing factor RsfS): involved in, IDA PMID:22829778; IEA
- yihI (Der GTPase-activating protein YihI): acts upstream of or within, IMP PMID:20434458
